Chronic liver disease
Homo sapiens, Enrichr library DisGeNET

Set type: genes associated with a disease
Resource: https://www.disgenet.org

Genes (128):
ADAMTS1, ADH1B, AFP, AICDA, ALB, ALDH2, ANTXR2, APOE, ASPM, BCL2, BMP7, CCL2, CCL5, CCN2, CCR5, CDKN3, CHST3, CLEC7A, CPE, CPEB1, CPEB4, CSF2, CSTB, CTNNB1, CXCL5,
CYP1A1, CYP2C19, CYP2E1, CYP3A4, DLAT, ENO1, ESR1, EXT1, F2, F7, FGF19, FGFR4, FUT8, GABPA, GC, GNLY, GOLM1, GPT, GSTM1, HABP2, HAMP, HFE, HGF, HLA-DRB1, HSD17B13,
ICAM1, IFNG, IFNL3, IGF1, IGF1R, IGF2, IGFBP1, IGFBP3, IKBKG, IL10, IL15, IL1B, IL2, IL32, IL6, IVNS1ABP, LECT2, MAPK8, MAPK9, MAT1A, MBL2, MIA2, MIR122, MIR571, MIR652,
MMP1, MMP2, MMP3, MMP9, MOS, MTAP, NAT2, NFE2L2, NGF, NGFR, NR0B2, PC, PCNA, PDGFRA, PGF, PLA2G1B, PLA2G2A, PLA2G6, PNPLA3, PON1, PPIG, PTGS2, PTPN11, RACGAP1, RBP4,
RPS27A, RXRA, SERPINA1, SERPINB3, SERPINB4, SHBG, SIRT6, SLC17A5, SLC26A3, SMPD1, SOCS1, SST, TERC, TERT, TGFA, TGFB1, THBS1, TIMP1, TLR2, TNF, TOP2A, TP53, TTR, UBC, UCHL1,
UGT1A7, VEGFA, ZNF267
